Organism: Nakaseomyces glabratus CBS 138
Source: Gene Ontology annotations
Aspect: biological process
Evidence codes: IEA electronic annotation

Genes annotated directly: acts upstream of or within, IEA (4):
- CAGL0K08096g
- CAGL0E00847g
- GEA2 (Arf family guanine nucleotide exchange factor GEA2)
- CAGL0I03102g

GO term: regulation of ARF protein signal transduction
Any process that modulates the frequency, rate or extent of ARF protein signal transduction.
Identifier: GO:0032012
Parent terms: is a regulation of small GTPase mediated signal transduction
Regulates: regulates ARF protein signal transduction
